# mmu-miR-140-5p

Organism: Mus musculus
Source: DIANA-TarBase v9

Targets supported by HITS-CLIP (564):
Aak1, Abca1, Abcc9, Abi1, Abitram, Acaa1a, Acaa1b, Acads, Acap2, Acat3, Acin1, Aco2, Acsl1, Actr8, Adcy9, Add1, Adgre5, Adgrl4, Adnp2, Agfg2, Ago1, Agpat3, Ahctf1, Ak2, Akap13,
Akirin2, Akna, Akr1c19, Akt2, Alad, Aldh3a2, Aldh4a1, Alkbh3, Amz2, Ankhd1, Ankra2, Ankrd17, Ankrd40, Ap3b1, Apbb1ip, Apmap, Arf4, Arhgef2, Arid5a, Arid5b, Arl4d, Arpc2, Ascc3, Asxl1, Atf6,
Atg2b, Atg3, Atp5f1b, Atp6v0d1, Atp6v1a, Atp6v1c1, Atp9b, Atxn1l, Atxn2l, AU040320, Axl, B4galt1, Bach1, Baz1b, Bbx, Bcl2l11, Birc6, Bop1, Brwd3, Calr, Camkk2, Capn1, Caprin1, Cbx5, Ccdc117,
Ccnt2, Cct7, Cd180, Cdc42, Cdk6, Ces1d, Ces2a, Cfl1, Cfl2, Chdh, Chmp4b, Ckap5, Clasp2, Cln6, Cluh, Cnn3, Cnot2, Coil, Copa, Cope, Cops7a, Cpeb2, Cpeb4, Cpne1, Cpne3,
Cps1, Cpt1a, Creb1, Crk, Crnkl1, Crtc2, Csf1r, Ctsb, Ctsl, Cul2, Cutc, Cyfip1, Cyp3a25, Cyp4v3, Cystm1, Cyth4, Dag1, Dbt, Dcaf12, Dcakd, Dcp2, Ddx3x, Ddx5, Deaf1, Degs1,
Dennd4c, Desi2, Dgke, Dgkz, Dhcr24, Dicer1, Dlat, Dmxl1, Dnaaf5, Dnaja2, Dnajc13, Dnajc21, Dnajc7, Dnm2, Dnmt1, Dnmt3a, Dock10, Dop1a, Dot1l, Dpf2, Dram2, Drg1, Dusp5, Dusp7, Dym,
E2f2, Ecpas, Edem2, Edem3, Eef2, Efhd2, Ehd3, Ei24, Eif4g2, Eif4g3, Eif4h, Eif5b, Eif6, Elovl5, Elp1, Eng, Enpp4, Eny2, Ep300, Epb41l2, Epb41l5, Erbb3, Erbin, Etv3, Ewsr1,
F2, Fam120a, Fam174b, Fam222b, Fech, Fhip2a, Filip1l, Flot2, Flrt2, Fn1, Frmd4b, Fstl1, Gapvd1, Gata6, Gatad2a, Gatd3a, Gbf1, Gcn1, Gk, Gldc, Glod4, Gm28035, Gm49358, Gm49378, Gmfb,
Gne, Gng12, Golgb1, Gpr146, Gpt2, Grk2, Grsf1, Gsk3b, Gstt1, Gstt2, Gstt3, Gtf3c2, Gtpbp1, H1f2, Hagh, Hal, Hbegf, Hcfc1, Hcls1, Hdlbp, Hectd1, Helb, Herc2, Hgfac, Hipk2,
Hnf4a, Hnrnpd, Hp1bp3, Hsd17b12, Hsdl2, Hsp90ab1, Hspb7, Htra2, Htt, Huwe1, Hyal1, Iars1, Icos, Id3, Iffo2, Igf2bp2, Igfbp1, Ikbkb, Ipo5, Iqgap1, Irak1, Irf1, Isca2, Itfg1, Jcad,
Kbtbd3, Kcnd2, Kcnh2, Kctd3, Kdm1b, Kdm4b, Khsrp, Kpnb1, Krabd3, Krit1, Kyat1, Lamb2, Lap3, Larp1, Larp4b, Lats1, Leng1, Lgmn, Lin7c, Lipe, Lonp1, Lpar6, Lrif1, Lrp1, Lrrc58,
Lrrc8a, Ltn1, Lzts3, Macf1, Map1a, Mapk6, Mapk8, Mapk8ip3, Mat2a, Mbd2, Mbnl2, Mdh1, Mdn1, Meak7, Med1, Med13l, Megf9, Mgat2, Mical3, Mier1, Mob1b, Mrpl4, Mrtfb, Msl2, Msn,
Mtarc2, Mtor, Mycbp2, Myo10, Myo1g, Myof, Nadk2, Nags, Nars1, Nbr1, Nckap1l, Ncor2, Ndrg2, Ndst2, Ndufs7, Necap2, Nedd8, Nfat5, Nfe2l2, Nfx1, Niban1, Niban2, Nid1, Nmt1, Nopchap1,
Nploc4, Nrp1, Nsd1, Nt5dc3, Nucks1, Nudt4, Nup58, Nup98, Osbpl1a, P4hb, Pabir1, Pak2, Pan3, Pbrm1, Pccb, Pdia3, Pdk4, Peds1, Pepd, Pfkp, Pik3ap1, Pik3cb, Pik3r5, Pim3, Pink1,
Pip4p1, Plaa, Plcg1, Plec, Plekhg3, Plk2, Plod1, Pmm2, Por, Ppard, Ppib, Ppp1r13b, Ppp1r21, Ppp1r9a, Ppt2, Pptc7, Prkar1a, Pros1, Prox1, Prpf38b, Prpf8, Prr14l, Pskh1, Psmb7, Psmd13,
Psmd2, Pten, Ptges3, Ptprk, Qki, Qser1, Qtrt2, Rabggta, Rac2, Rad21, Ralgapb, Rapgef4, Rapgef5, Rara, Rasa3, Rasa4, Rassf1, Rassf5, Rb1, Rbl2, Rbm14, Rbms1, Rbp1, Rcan2, Reep6,
Retreg2, Retsat, Rfc1, Rhog, Ripk1, Rnf103, Rnf111, Rnf115, Rnf13, Rnf19a, Rnf216, Rnf41, Rpa1, Rpap1, Rps5, Rsbn1, Rsrp1, Runx1, S1pr3, Samd4b, Sar1a, Sbno1, Scyl1, Sdf2, Sec16a,
Sema3f, Serpina10, Serping1, Setd5, Sf3b3, Sgpl1, Shb, Slc20a2, Slc25a13, Slc26a1, Slc2a9, Slc35a5, Slc35f6, Slc49a4, Slc66a2, Slc6a6, Slc9a1, Slco1a1, Slfn5, Smad2, Smad4, Smim15, Smox, Snd1, Snrnp200,
Snx12, Snx30, Son, Sos1, Spred1, Sptbn1, Srf, Srrm2, Ssb, Ssr1, St3gal5, Stab1, Stag2, Stam, Stard8, Steap4, Stxbp5, Supt5, Svil, Sympk, Syne1, Synpo2l, Tacc1, Taok1, Tasor,
Tax1bp1, Tbk1, Tbl1xr1, Tcf20, Tcn2, Tdg, Tep1, Tet3, Tgfbr1, Thumpd3, Tiparp, Tkfc, Tln1, Tm9sf1, Tmed8, Tmem150a, Tmem192, Tmem243, Tmem68, Tnpo1, Tnpo3, Tnrc6a, Tns1, Tns3, Tpk1,
Tpr, Tra2a, Traip, Trap1, Trappc2l, Trex1, Trim35, Triobp, Trip12, Trpc4ap, Tshz1, Ttc39a, Ttn, Tubgcp4, Ubap1, Ubap2, Ubap2l, Ube3a, Ubr4, Ubtf, Ufl1, Ugp2, Ugt2b1, Umps, Usp10,
Usp19, Usp22, Usp31, Usp34, Vac14, Vamp3, Vcl, Vdac1, Vezf1, Vps13d, Vps29, Vps35l, Vwa8, Washc1, Washc3, Wbp1l, Wipf2, Wrnip1, Xbp1, Yod1, Zbtb7a, Zcchc7, Zdhhc12, Zdhhc21, Zeb2,
Zfp106, Zfp148, Zfp207, Zfp281, Zfp292, Zfp367, Zfp36l2, Zfp462, Zfp608, Zfp655, Zfyve26, Zmym2, Zswim8, Zxdc

Targets supported by HITS-CLIP, Western Blot (1):
Hdac4

Targets supported by qCLASH (3):
Bcl2l1, Neurl4, Top2b

Targets supported by qPCR (1):
Wwp2
